Organism: Homo sapiens
Source: Enrichr library Rummagene signatures
Set type: gene sets mined from supplementary tables of open-access papers
Resource: https://rummagene.com/

Labelled up (42):
- ABTB2 (ankyrin repeat and BTB domain containing 2)
- AKAP13 (A-kinase anchoring protein 13)
- ARHGAP20 (Rho GTPase activating protein 20)
- B3GNT2 (UDP-GlcNAc:betaGal beta-1,3-N-acetylglucosaminyltransferase 2)
- CCDC167 (coiled-coil domain containing 167)
- CD151 (CD151 molecule (Raph blood group))
- CD83 (CD83 molecule)
- CNKSR2 (connector enhancer of kinase suppressor of Ras 2)
- CTSL (cathepsin L)
- CTSV (cathepsin V)
- DAPK1 (death associated protein kinase 1)
- DERL1 (derlin 1)
- DISP1 (dispatched RND transporter family member 1)
- EOGT (EGF domain specific O-linked N-acetylglucosamine transferase)
- ETS2 (ETS proto-oncogene 2, transcription factor)
- EVA1C (eva-1 homolog C)
- FOXO1 (forkhead box O1)
- GMFG (glia maturation factor gamma)
- ITGA5 (integrin subunit alpha 5)
- KCNK6 (potassium two pore domain channel subfamily K member 6)
- LAMA2 (laminin subunit alpha 2)
- LMOD1 (leiomodin 1)
- LRPAP1 (LDL receptor related protein associated protein 1)
- MCAM (melanoma cell adhesion molecule)
- MCOLN1 (mucolipin TRP cation channel 1)
- PGM2L1 (phosphoglucomutase 2 like 1)
- PLOD3 (procollagen-lysine,2-oxoglutarate 5-dioxygenase 3)
- PLPP3 (phospholipid phosphatase 3)
- PTS (6-pyruvoyltetrahydropterin synthase)
- PXYLP1 (2-phosphoxylose phosphatase 1)
- RAP2A (RAP2A, member of RAS oncogene family)
- RHOU (ras homolog family member U)
- RNF182 (ring finger protein 182)
- SELENOP (selenoprotein P)
- SERINC5 (serine incorporator 5)
- SH3PXD2B (SH3 and PX domains 2B)
- SMS (spermine synthase)
- SYT1 (synaptotagmin 1)
- TLN2 (talin 2)
- TPST1 (tyrosylprotein sulfotransferase 1)
- TSPAN12 (tetraspanin 12)
- WIPF1 (WAS/WASL interacting protein family member 1)

Gene list: PMC7299312-pgen.1008601.s013.xlsx-NUP UP All treatments-Unnamed 9
Study: PMC7299312
